PMC7889351-6664453.f1.docx-23-Up Regulate Genes In Bone Marrow Cells 6
Homo sapiens, Enrichr library Rummagene signatures

Study: PMC7889351
Set type: gene sets mined from supplementary tables of open-access papers
Resource: https://rummagene.com/

Labelled up (30):
CHAC1, BCAR1, GSPT1, PTK2, DLX3, ICAM1, TIMP1, DYRK2, THBS4, MFGE8, HOMER2, COQ10B, TJP1, IER5, NFAT5, CKB, SDC2, GJA1, CCK, CD3E, IRS1, PLCG1, ARHGEF1, ILK, ENC1,
GADD45B, CHD8, PDPK1, PDPK2P, TXNRD1
